Organism: Homo sapiens
Source: Harmonizome dataset ENCODE Transcription Factor Targets (part 4 of 4)
Set type: transcription factor
Association: target gene-transcription factor associations by binding of transcription factor near transcription start site of gene
Measurement: transcription factor DNA-binding by ChIP-seq

Genes, continued:
SKA1, SKA2, SKA3, SKAP2, SKI, SKIC3, SKIC8, SKIDA1, SKIL, SLAIN2, SLAMF1, SLAMF6, SLBP, SLC10A3, SLC10A4, SLC10A7, SLC11A2, SLC12A4, SLC12A6, SLC13A2, SLC14A1, SLC16A1, SLC16A10, SLC16A13, SLC16A6,
SLC17A4, SLC17A5, SLC18A1, SLC18A2, SLC18B1, SLC19A2, SLC1A3, SLC1A4, SLC1A5, SLC20A1, SLC20A2, SLC22A13, SLC22A14, SLC22A15, SLC22A2, SLC22A23, SLC22A3, SLC22A4, SLC22A5, SLC22A8, SLC23A1, SLC23A3, SLC24A5, SLC25A1, SLC25A11,
SLC25A12, SLC25A13, SLC25A14, SLC25A15, SLC25A16, SLC25A17, SLC25A19, SLC25A20, SLC25A21, SLC25A23, SLC25A24, SLC25A25, SLC25A28, SLC25A3, SLC25A30, SLC25A32, SLC25A33, SLC25A35, SLC25A36, SLC25A37, SLC25A38, SLC25A39, SLC25A4, SLC25A40, SLC25A42,
SLC25A43, SLC25A44, SLC25A45, SLC25A46, SLC25A51, SLC25A53, SLC26A1, SLC26A10P, SLC26A11, SLC26A2, SLC27A2, SLC29A1, SLC2A1, SLC2A14, SLC2A3, SLC2A4, SLC2A5, SLC2A6, SLC2A7, SLC2A9, SLC30A1, SLC30A10, SLC30A2, SLC30A5, SLC30A6,
SLC30A7, SLC30A9, SLC31A1, SLC33A1, SLC33A2, SLC34A3, SLC35A1, SLC35A2, SLC35A3, SLC35A4, SLC35A5, SLC35B1, SLC35B3, SLC35B4, SLC35C1, SLC35D1, SLC35E2A, SLC35E2B, SLC35E4, SLC35F5, SLC35F6, SLC35G1, SLC35G3, SLC36A1, SLC37A2,
SLC37A3, SLC37A4, SLC38A10, SLC38A12, SLC38A2, SLC38A5, SLC38A6, SLC38A8, SLC38A9, SLC39A13, SLC39A2, SLC39A3, SLC39A4, SLC39A6, SLC39A8, SLC3A2, SLC40A1, SLC41A1, SLC41A3, SLC43A1, SLC43A2, SLC43A3, SLC44A1, SLC44A2, SLC45A3,
SLC45A4, SLC46A1, SLC46A3, SLC48A1, SLC49A4, SLC4A1, SLC4A1AP, SLC4A2, SLC50A1, SLC51A, SLC52A3, SLC5A10, SLC5A6, SLC60A1, SLC60A2, SLC61A1, SLC67A1, SLC68A1, SLC6A12, SLC6A13, SLC6A19, SLC6A3, SLC6A8, SLC6A9, SLC71A1,
SLC71A2, SLC75A1, SLC7A1, SLC7A11, SLC7A4, SLC7A5, SLC7A5P2, SLC7A6, SLC7A6OS, SLC7A7, SLC8B1, SLC9A1, SLC9A4, SLC9A6, SLC9A8, SLC9A9, SLC9B1, SLC9B2, SLC9D1, SLCO1C1, SLCO3A1, SLCO4C1, SLEAR, SLF1, SLF2,
SLFN13, SLFN14, SLFN5, SLIRP, SLIRP-OT1, SLK, SLMAP, SLTM, SLU7, SLX1B, SLX4, SLX4IP, SLX9, SMAD2, SMAD3, SMAD5, SMAD5-AS1, SMAP1, SMAP2, SMARCA2, SMARCA4, SMARCA5, SMARCAD1, SMARCAL1, SMARCB1,
SMARCC1, SMARCC2, SMARCD1, SMARCD2, SMARCD3, SMARCE1, SMC1A, SMC1B, SMC2, SMC3, SMC4, SMC5, SMC6, SMCHD1, SMCO2, SMCO3, SMCR8, SMDT1, SMG1, SMG6, SMG7, SMG7-AS1, SMG8, SMG9, SMIM1,
SMIM11, SMIM12, SMIM13, SMIM15, SMIM19, SMIM20, SMIM3, SMIM5, SMIM7, SMIM8, SMNDC1, SMO, SMOX, SMPD1, SMPD2, SMPD3, SMPD5, SMPDL3B, SMS, SMTN, SMTNL1, SMU1, SMUG1, SMURF1, SMYD1,
SMYD3, SMYD4, SMYD5, SNAI1, SNAI3, SNAP23, SNAP29, SNAP47, SNAPC1, SNAPC3, SNAPIN, SNCA, SNCAIP, SND1, SND1-IT1, SNHG1, SNHG10, SNHG11, SNHG12, SNHG14, SNHG15, SNHG29, SNHG32, SNHG5, SNHG6,
SNHG7, SNHG8, SNHG9, SNORA16A, SNORA16B, SNORA17A, SNORA17B, SNORA21, SNORA22, SNORA24, SNORA26, SNORA28, SNORA2C, SNORA33, SNORA38, SNORA44, SNORA54, SNORA6, SNORA61, SNORA62, SNORA64, SNORA68, SNORA69, SNORA70, SNORA71E,
SNORA78, SNORA80B, SNORD100, SNORD101, SNORD103C, SNORD104, SNORD105, SNORD11, SNORD110, SNORD12, SNORD15A, SNORD15B, SNORD17, SNORD19, SNORD1A, SNORD1B, SNORD1C, SNORD2, SNORD32A, SNORD33, SNORD34, SNORD35A, SNORD35B, SNORD37, SNORD42A,
SNORD42B, SNORD43, SNORD45A, SNORD45B, SNORD45C, SNORD46, SNORD47, SNORD48, SNORD49A, SNORD49B, SNORD4A, SNORD52, SNORD55, SNORD57, SNORD61, SNORD65, SNORD68, SNORD69, SNORD70, SNORD71, SNORD72, SNORD73B, SNORD83B, SNORD87, SNORD88A,
SNORD88C, SNORD93, SNORD96A, SNORD99, SNRNP200, SNRNP25, SNRNP27, SNRNP35, SNRNP40, SNRNP70, SNRPA, SNRPA1, SNRPC, SNRPD1, SNRPD2, SNRPD3, SNRPE, SNRPG, SNTB2, SNU13, SNUPN, SNW1, SNX1, SNX10, SNX11,
SNX12, SNX13, SNX14, SNX16, SNX17, SNX18, SNX19, SNX20, SNX21, SNX22, SNX27, SNX3, SNX31, SNX32, SNX33, SNX4, SNX5, SNX6, SNX9, SOAT1, SOAT2, SOBP, SOCS2, SOCS3, SOCS4,
SOCS5, SOCS7, SOD1, SOD3, SOFU1, SON, SORBS1, SORBS3, SORD, SORT1, SOS1, SOS2, SOST, SOWAHA, SOX12, SOX15, SOX6, SP1, SP100, SP110, SP2, SP3, SP4, SP6, SP7,
SP8, SPA17, SPACA3, SPACA6, SPACA9, SPAG1, SPAG17, SPAG4, SPAG7, SPAG8, SPAG9, SPARC, SPART, SPART-AS1, SPAST, SPATA17, SPATA19, SPATA24, SPATA25, SPATA32, SPATA33, SPATA4, SPATA45, SPATC1, SPATS2,
SPC24, SPC25, SPCS1, SPCS3, SPDL1, SPDYA, SPDYC, SPECC1, SPECC1L, SPEN, SPEN-AS1, SPG11, SPG21, SPG7, SPHK1, SPHK2, SPI1, SPIC, SPIDR, SPIN1, SPIN4, SPINDOC, SPINK4, SPINK8, SPINT4,
SPIRE1, SPIRE2, SPMAP2, SPMIP3, SPMIP4, SPMIP6, SPMIP8, SPN, SPNS1, SPNS2, SPNS3, SPOCD1, SPON2, SPOP, SPOPL, SPPL2A, SPPL2B, SPPL3, SPR, SPRED1, SPRED2, SPRED3, SPRING1, SPRR2A, SPRR2B,
SPRR2D, SPRR2E, SPRR2F, SPRTN, SPRY1, SPRY4, SPRYD3, SPRYD4, SPTA1, SPTB, SPTBN4, SPTLC1, SPTLC2, SPTSSA, SPTY2D1, SQLE, SQSTM1, SRA1, SRBD1, SRCAP, SRD5A3, SREBF1, SREBF2, SREK1, SREK1IP1,
SRF, SRFBP1, SRGAP2, SRGAP3, SRGN, SRL, SRM, SRP19, SRP54, SRP68, SRP72, SRPK1, SRPK3, SRPRA, SRPRB, SRR, SRRD, SRRM1, SRRM2, SRRT, SRSF1, SRSF10, SRSF2, SRSF4, SRSF5,
SRSF6, SRSF7, SRSF8, SRSF9, SRXN1, SS18, SS18L2, SSBP1, SSBP2, SSBP3, SSH1, SSNA1, SSPN, SSR1, SSR3, SSR4P1, SSRP1, SSU72, SSX2IP, ST13, ST3GAL1, ST3GAL2, ST3GAL3, ST3GAL4, ST3GAL5,
ST3GAL6, ST6GALNAC1, ST6GALNAC4, ST7, ST7L, ST8SIA1, ST8SIA4, ST8SIA6, STAB1, STAB2, STAG1, STAG2, STAM, STAP2, STAR, STARD3, STARD4, STARD5, STARD7, STARD9, STAT1, STAT2, STAT3, STAT5B, STAT6,
STAU1, STC1, STC2, STEAP3, STEEP1, STIL, STIM1, STIM2, STIMATE, STIMATE-MUSTN1, STIP1, STK10, STK11, STK11IP, STK17A, STK17B, STK24, STK25, STK32A, STK38, STK39, STK40, STKLD1, STMN1, STMP1,
STN1, STOM, STOML1, STOML2, STOML3, STON2, STPG2, STRA13, STRADA, STRADB, STRAP, STRIP1, STRIP2, STRN, STRN3, STRN4, STT3A, STT3B, STX11, STX16, STX16-NPEPL1, STX17, STX18, STX1A, STX2,
STX4, STX5, STX6, STX7, STXBP1, STXBP2, STXBP3, STXBP4, STXBP5, STXBP6, STYK1, STYXL1, SUB1, SUCLA2, SUCLG1, SUCLG2, SUCNR1, SUCO, SUDS3, SUFU, SUGCT, SUGP2, SUGT1, SUGT1P1, SUGT1P3,
SULT2B1, SUMF1, SUMF2, SUMO2, SUMO3, SUN1, SUN2, SUOX, SUPT16H, SUPT3H, SUPT4H1, SUPT5H, SUPT7L, SUPV3L1, SURF1, SURF2, SURF4, SURF6, SUSD1, SUSD2, SUSD3, SUSD6, SUV39H1, SUZ12, SVBP,
SVIP, SWAP70, SWSAP1, SWT1, SYCE1L, SYCE2, SYCN, SYDE2, SYF2, SYK, SYMPK, SYN1, SYNCRIP, SYNE1, SYNE3, SYNGAP1, SYNGR1, SYNGR2, SYNGR4, SYNJ1, SYNJ2BP, SYNRG, SYP, SYPL1, SYT12,
SYVN1, SZRD1, SZT2, TAAR1, TAB2, TAB3, TAC1, TACC1, TACC2, TACC3, TACO1, TACR1, TADA1, TADA2A, TADA3, TAF1, TAF10, TAF11, TAF12, TAF13, TAF15, TAF1B, TAF1C, TAF1D, TAF2,
TAF4B, TAF5, TAF6, TAF6L, TAF7, TAF8, TAF9, TAFA3, TAFA5, TAFAZZIN, TAGLN2, TAL1, TALDO1, TAMM41, TANGO2, TAOK1, TAOK2, TAOK3, TAP2, TAPBPL, TAPT1, TARBP1, TARBP2, TARM1, TARP,
TARS1, TARS2, TARS3, TAS2R41, TASL, TASOR, TASOR2, TASP1, TATDN1, TATDN2, TATDN3, TAX1BP1, TAX1BP3, TBC1D1, TBC1D10B, TBC1D10C, TBC1D12, TBC1D14, TBC1D15, TBC1D17, TBC1D2, TBC1D20, TBC1D22B, TBC1D23, TBC1D24,
TBC1D25, TBC1D2B, TBC1D31, TBC1D4, TBC1D5, TBC1D7, TBC1D8, TBC1D9B, TBCA, TBCB, TBCC, TBCCD1, TBCD, TBCE, TBK1, TBL1X, TBL1XR1, TBL2, TBL3, TBP, TBPL1, TBX19, TBX4, TBX6, TBXT,
TCAIM, TCEA1, TCEAL8, TCEAL9, TCEANC, TCERG1, TCF12, TCF23, TCF25, TCF3, TCF4, TCIRG1, TCN2, TCOF1, TCP1, TCP11L1, TCP11L2, TCTA, TCTN1, TCTN3, TDP1, TDP2, TDRD3, TDRD7, TDRD9,
TDRKH, TEAD3, TEAD4, TEC, TECPR1, TECPR2, TECR, TEDC1, TEDC2, TEF, TEFM, TELO2, TEN1, TEN1-CDK3, TENT2, TENT5A, TENT5C, TENT5D, TEP1, TEPSIN, TERB2, TERC, TERF1, TERF2, TERF2IP,
TERT, TESK2, TESMIN, TESPA1, TET2, TET3, TEX10, TEX14, TEX19, TEX2, TEX261, TEX264, TEX30, TEX38, TEX44, TEX9, TF, TFAM, TFAP4, TFB1M, TFB2M, TFCP2, TFDP1, TFDP2, TFE3,
TFG, TFIP11, TFPI, TFPT, TFR2, TFRC, TGDS, TGFB1, TGFB1I1, TGFBR1, TGFBR2, TGFBRAP1, TGIF1, TGM2, TGM7, TGOLN2, TGS1, THAP1, THAP11, THAP12, THAP2, THAP3, THAP4, THAP6, THAP7,
THAP7-AS1, THAP9, THCYTX, THEM4, THEM6, THEMIS2, THG1L, THNSL1, THOC1, THOC2, THOC5, THOC6, THOC7, THRA, THRAP3, THRB, THRSP, THSD1P1, THTPA, THUMPD1, THUMPD2, THY1, THYN1, TIA1, TIAL1,
TIAM1, TICAM1, TICAM2, TICRR, TIFA, TIGAR, TIGD1, TIGD3, TIGD4, TIGD5, TIGIT, TIMCC, TIMELESS, TIMM10, TIMM10B, TIMM13, TIMM17A, TIMM17B, TIMM22, TIMM29, TIMM8A, TIMM8B, TIMM9, TIMP1, TINAGL1,
TINF2, TIPARP, TIPARP-AS1, TIPIN, TIPRL, TIRAP, TJP1, TJP3, TK1, TK2, TKT, TLCD1, TLCD2, TLCD3B, TLCD4, TLCD4-RWDD3, TLCD5, TLE2, TLE3, TLE4, TLK1, TLN1, TLN2, TLNRD1, TLR2,
TLR6, TLR9, TM2D1, TM2D2, TM4SF19, TM4SF5, TM6SF1, TM6SF2, TM7SF3, TM9SF1, TM9SF2, TM9SF3, TMA16, TMA7, TMBIM1, TMBIM4, TMBIM6, TMC3, TMC6, TMC8, TMCC2, TMCO2, TMCO4, TMCO6, TMED1,
TMED10, TMED11P, TMED2, TMED3, TMED4, TMED5, TMED7, TMED7-TICAM2, TMED8, TMEM100, TMEM101, TMEM106B, TMEM106C, TMEM107, TMEM109, TMEM11, TMEM114, TMEM115, TMEM116, TMEM120B, TMEM123, TMEM126B, TMEM127, TMEM129, TMEM131,
TMEM131L, TMEM135, TMEM139, TMEM140, TMEM141, TMEM143, TMEM144, TMEM147, TMEM14B, TMEM14C, TMEM150B, TMEM160, TMEM161B, TMEM164, TMEM167A, TMEM167B, TMEM168, TMEM169, TMEM17, TMEM170A, TMEM170B, TMEM171, TMEM176A, TMEM176B, TMEM177,
TMEM179B, TMEM18, TMEM181, TMEM182, TMEM183A, TMEM183BP, TMEM184B, TMEM185B, TMEM186, TMEM187, TMEM190, TMEM191C, TMEM192, TMEM198, TMEM202, TMEM203, TMEM205, TMEM208, TMEM209, TMEM210, TMEM217, TMEM218, TMEM219, TMEM221, TMEM222,
TMEM229A, TMEM229B, TMEM232, TMEM233, TMEM234, TMEM238, TMEM240, TMEM242, TMEM245, TMEM248, TMEM25, TMEM250, TMEM253, TMEM256, TMEM256-PLSCR3, TMEM258, TMEM259, TMEM260, TMEM263, TMEM267, TMEM270, TMEM278, TMEM33, TMEM38A, TMEM38B,
TMEM40, TMEM41A, TMEM41B, TMEM42, TMEM45A, TMEM50A, TMEM50B, TMEM53, TMEM60, TMEM62, TMEM63A, TMEM63B, TMEM63C, TMEM64, TMEM65, TMEM68, TMEM69, TMEM71, TMEM72-AS1, TMEM80, TMEM86B, TMEM87A, TMEM87B, TMEM88, TMEM9,
TMEM94, TMEM95, TMEM98, TMEM9B, TMF1, TMOD1, TMOD3, TMPO, TMPPE, TMPRSS11F, TMPRSS12, TMPRSS9, TMSB4X, TMSB4Y, TMT1A, TMTC3, TMUB1, TMUB2, TMX1, TMX2, TMX3, TMX4, TNF, TNFAIP1, TNFAIP2,
TNFAIP3, TNFAIP8, TNFRSF13B, TNFRSF13C, TNFRSF14, TNFRSF19, TNFRSF1A, TNFRSF1B, TNFRSF8, TNFSF10, TNFSF9, TNIK, TNIP1, TNIP2, TNIP3, TNK2, TNKS, TNKS2, TNNC1, TNNI1, TNNI3, TNNT2, TNPO1, TNPO2, TNPO3,
TNRC18, TNRC6A, TNRC6C, TOB1, TOB2, TOE1, TOGARAM1, TOLLIP, TOM1, TOM1L2, TOMM20, TOMM20L, TOMM34, TOMM40, TOMM40L, TOMM5, TOMM6, TOMM70, TONSL, TOP1MT, TOP2A, TOP2B, TOP3A, TOP3B, TOPBP1,
TOPORS, TOR1A, TOR1AIP1, TOR1AIP2, TOR1B, TOR3A, TOX4, TP53, TP53BP1, TP53BP2, TP53I13, TP53I3, TP53INP1, TP53RK, TPCN1, TPD52L2, TPGS1, TPH1, TPI1, TPI1P2, TPK1, TPM4, TPMT, TPP1, TPP2,
TPR, TPRA1, TPRG1L, TPRKB, TPRN, TPSG1, TPST1, TPST2, TPX2, TRA2A, TRA2B, TRADD, TRAF3IP2, TRAF3IP2-AS1, TRAF3IP3, TRAF4, TRAF5, TRAF7, TRAIP, TRAK2, TRAM1, TRAP1, TRAPPC1, TRAPPC10, TRAPPC11,
TRAPPC12, TRAPPC13, TRAPPC14, TRAPPC2, TRAPPC2L, TRAPPC4, TRAPPC5, TRAPPC6A, TRAPPC6B, TRAPPC8, TRAPPC9, TRDMT1, TREH, TREML1, TREML2, TRERF1, TREX1, TRIAP1, TRIB1, TRIB3, TRIM10, TRIM11, TRIM14, TRIM15, TRIM16,
TRIM22, TRIM23, TRIM24, TRIM27, TRIM28, TRIM33, TRIM35, TRIM37, TRIM39, TRIM41, TRIM44, TRIM45, TRIM47, TRIM5, TRIM56, TRIM58, TRIM59, TRIM6, TRIM6-TRIM34, TRIM63, TRIM71, TRIM72, TRIM8, TRIOBP, TRIP10,
TRIP11, TRIP12, TRIP13, TRIP4, TRIQK, TRIR, TRMO, TRMT1, TRMT10A, TRMT10B, TRMT10C, TRMT11, TRMT13, TRMT1L, TRMT2A, TRMT2B, TRMT44, TRMT5, TRNAU1AP, TRNP1, TRNT1, TRPC2, TRPC6, TRPM1, TRPM2,
TRPM7, TRPM8, TRPS1, TRPT1, TRPV2, TRPV3, TRRAP, TRUB1, TRUB2, TSACC, TSC1, TSC22D2, TSC22D3, TSEN15, TSEN34, TSEN54, TSFM, TSG101, TSGA10, TSHZ1, TSLIG1, TSLIG2, TSLIG3B, TSN, TSNAXIP1,
TSPAN10, TSPAN13, TSPAN14, TSPAN17, TSPAN18, TSPAN3, TSPAN31, TSPAN32, TSPAN33, TSPAN5, TSPAN8, TSPO, TSPO2, TSPOAP1, TSPYL2, TSPYL3, TSPYL4, TSR2, TSSC4, TSSK3, TSSK6, TSTD2, TTBK2, TTC1, TTC12,
TTC13, TTC14, TTC17, TTC19, TTC21A, TTC29, TTC3, TTC31, TTC32, TTC33, TTC39A, TTC39B, TTC4, TTC41P, TTC7A, TTC8, TTC9B, TTC9C, TTF1, TTI2, TTK, TTLL1, TTLL10, TTLL11, TTLL12,
TTLL13, TTLL4, TTLL5, TTLL6, TTLL9, TTPAL, TTYH1, TTYH2, TTYH3, TUBA1A, TUBA1B, TUBA1C, TUBA4A, TUBA8, TUBAL3, TUBB, TUBB1, TUBB2A, TUBB2B, TUBB3, TUBB4B, TUBB6, TUBD1, TUBE1, TUBG1,
TUBGCP2, TUBGCP3, TUBGCP4, TUBGCP5, TUG1, TULP2, TUT1, TUT4, TVP23B, TWF1, TWF2, TWNK, TWSG1, TXLNG, TXN, TXN2, TXNDC11, TXNDC12, TXNDC16, TXNDC17, TXNDC5, TXNDC9, TXNIP, TXNL1, TXNL4A,
TXNL4B, TXNRD1, TYK2, TYMS, TYRO3, TYROBP, TYW1, TYW1B, TYW2, TYW3, U2AF1, U2AF1L4, U2AF2, U2SURP, UAP1, UAP1L1, UBA1, UBA2, UBA3, UBA52, UBA7, UBAC1, UBAC2-AS1, UBALD1, UBALD2,
UBAP1L, UBAP2, UBAP2L, UBASH3A, UBB, UBC, UBE2A, UBE2B, UBE2C, UBE2D1, UBE2D3, UBE2E1, UBE2E3, UBE2F, UBE2F-SCLY, UBE2G1, UBE2G2, UBE2H, UBE2I, UBE2J1, UBE2J2, UBE2K, UBE2L3, UBE2L6, UBE2M,
UBE2O, UBE2Q1, UBE2Q2, UBE2R2, UBE2S, UBE2T, UBE2V1, UBE2V2, UBE2W, UBE2Z, UBE3A, UBE4A, UBFD1, UBL3, UBL5, UBL7, UBLCP1, UBN1, UBOX5, UBP1, UBQLN1, UBQLN2, UBQLN4, UBR1, UBR2,
UBR3, UBR4, UBR5, UBTD1, UBTD2, UBTF, UBXN1, UBXN10, UBXN11, UBXN2A, UBXN2B, UBXN4, UBXN7, UBXN8, UCA1, UCHL3, UCHL5, UCK1, UCK2, UCKL1, UCMA, UCP2, UFD1, UFL1, UFM1,
UFSP1, UFSP2, UGCG, UGGT1, UGP2, UGT1A6, UGT2A3, UHMK1, UHRF2, UIMC1, ULK1, ULK2, ULK3, ULK4, UMPS, UNC119, UNC13B, UNC13D, UNC45A, UNC50, UNC93B1, UOX, UPF1, UPF2, UPF3A,
UPF3B, UPK2, UPK3B, UPP1, UPRT, UQCC2, UQCC3, UQCC4, UQCC5, UQCC6, UQCR10, UQCRC1, UQCRC2, UQCRFS1, UQCRH, UQCRQ, URB1, URI1, URM1, UROD, UROS, USB1, USE1, USF1, USF3,
USH1G, USHBP1, USO1, USP1, USP10, USP11, USP12, USP14, USP15, USP18, USP19, USP2, USP22, USP24, USP25, USP27X, USP28, USP29, USP3, USP31, USP32, USP33, USP36, USP37, USP39,
USP45, USP47, USP48, USP49, USP5, USP6NL, USP7, USP9X, USPL1, UTP14A, UTP15, UTP18, UTP25, UTP3, UTP4, UTP6, UTRN, UTS2, UTS2B, UTY, UVRAG, UVSSA, UXT, VAC14, VAMP1,
VAMP2, VAMP4, VAMP5, VAMP8, VANGL1, VAPA, VAPB, VARS1, VASH2, VASP, VAT1, VBP1, VCF1, VCL, VCP, VCPIP1, VDAC1, VDAC2, VEGFA, VEGFB, VEGFD, VEZT, VHL, VILL, VIM,
VIPAS39, VIPR2, VIRMA, VKORC1, VKORC1L1, VMA12, VMA21, VMA22, VMAC, VMO1, VMP1, VOPP1, VPREB1, VPS11, VPS13A, VPS13B, VPS13C, VPS16, VPS18, VPS25, VPS26B, VPS26C, VPS28, VPS33A, VPS33B,
VPS35, VPS35L, VPS36, VPS37A, VPS37B, VPS37D, VPS41, VPS45, VPS4A, VPS4B, VPS51, VPS52, VPS53, VPS54, VPS72, VPS8, VPS9D1, VRK1, VRK2, VRK3, VSIG10, VSIR, VSTM2L, VSTM5, VTA1,
VTI1A, VTI1B, VTRNA1-1, VWA1, VWA5A, VWA5B2, VWA8, VWCE, WAC, WAPL, WARS1, WARS2, WAS, WASF1, WASHC1, WASHC3, WASL, WBP1, WBP11, WBP2, WBP4, WDCP, WDFY1, WDFY2, WDHD1,
WDPCP, WDR12, WDR13, WDR18, WDR20, WDR25, WDR26, WDR27, WDR3, WDR31, WDR33, WDR35, WDR36, WDR37, WDR38, WDR41, WDR43, WDR44, WDR45, WDR45B, WDR46, WDR47, WDR53, WDR55, WDR5B,
WDR62, WDR7, WDR73, WDR74, WDR75, WDR76, WDR77, WDR81, WDR83, WDR90, WDR91, WDR93, WDSUB1, WDTC1, WEE1, WFDC12, WFIKKN2, WHAMM, WHR1, WIPF1, WIPF2, WIPI1, WNK1, WNK4, WNT2B,
WNT6, WRAP53, WRN, WRNIP1, WSB1, WSB2, WTAP, WWC2, WWC2-AS2, WWOX, WWP2, XAB2, XAF1, XBP1, XIAP, XK, XKR6, XKR9, XPA, XPC, XPNPEP1, XPNPEP3, XPO1, XPO5, XPO6,
XPO7, XPOT, XPR1, XRCC1, XRCC2, XRCC4, XRCC5, XRCC6, XRN1, XRN2, XTBD1, XXYLT1, XYLB, YAE1, YAF2, YARS1, YBEY, YBX1, YBX2, YBX3, YEATS2, YEATS4, YES1, YIF1A, YIF1B,
YIPF1, YIPF2, YIPF3, YIPF4, YIPF5, YIPF6, YJU2, YJU2B, YKT6, YLPM1, YME1L1, YOD1, YPEL1, YPEL2, YPEL3, YPEL4, YPEL5, YRDC, YTHDC1, YTHDC2, YTHDF1, YTHDF2, YTHDF3, YWHAB, YWHAE,
YWHAG, YWHAH, YWHAQ, YWHAZ, YY1, ZBED3, ZBED4, ZBED5, ZBED8, ZBTB1, ZBTB10, ZBTB11, ZBTB12, ZBTB14, ZBTB16, ZBTB17, ZBTB18, ZBTB2, ZBTB20, ZBTB21, ZBTB22, ZBTB24, ZBTB25, ZBTB3, ZBTB32,
ZBTB33, ZBTB37, ZBTB39, ZBTB4, ZBTB40, ZBTB41, ZBTB44, ZBTB45, ZBTB46, ZBTB5, ZBTB6, ZBTB7A, ZBTB7B, ZBTB8A, ZC2HC1A, ZC2HC1C, ZC3H10, ZC3H12A, ZC3H13, ZC3H14, ZC3H15, ZC3H18, ZC3H3, ZC3H4, ZC3H6,
ZC3H7A, ZC3H8, ZC3HAV1, ZC3HC1, ZC4H2, ZCCHC12, ZCCHC14, ZCCHC17, ZCCHC2, ZCCHC24, ZCCHC3, ZCCHC7, ZCCHC8, ZCRB1, ZCWPW1, ZDHHC12, ZDHHC13, ZDHHC14, ZDHHC16, ZDHHC17, ZDHHC2, ZDHHC23, ZDHHC24, ZDHHC3, ZDHHC4,
ZDHHC5, ZDHHC6, ZDHHC7, ZDHHC9, ZEB2, ZFAND2B, ZFAND3, ZFAND4, ZFAND5, ZFAS1, ZFAT, ZFC3H1, ZFHX4, ZFP1, ZFP14, ZFP28, ZFP3, ZFP36, ZFP36L1, ZFP36L2, ZFP62, ZFP69, ZFP90, ZFP91, ZFP91-CNTF,
ZFPL1, ZFPM1, ZFR, ZFR2, ZFTRAF1, ZFX, ZFY, ZFYVE1, ZFYVE16, ZFYVE19, ZFYVE26, ZFYVE27, ZG16, ZG16B, ZGRF1, ZHX1, ZKSCAN1, ZKSCAN3, ZKSCAN5, ZKSCAN7, ZMAT1, ZMAT3, ZMAT5, ZMIZ1, ZMPSTE24,
ZMYM3, ZMYM5, ZMYM6, ZMYND11, ZMYND12, ZMYND8, ZNF100, ZNF106, ZNF107, ZNF14, ZNF141, ZNF142, ZNF143, ZNF146, ZNF169, ZNF175, ZNF180, ZNF181, ZNF182, ZNF195, ZNF2, ZNF202, ZNF205, ZNF207, ZNF208,
ZNF212, ZNF213, ZNF217, ZNF219, ZNF22, ZNF226, ZNF235, ZNF236, ZNF239, ZNF24, ZNF248, ZNF252P, ZNF252P-AS1, ZNF253, ZNF254, ZNF260, ZNF263, ZNF266, ZNF267, ZNF271P, ZNF274, ZNF275, ZNF276, ZNF280B, ZNF280C,
ZNF280D, ZNF282, ZNF292, ZNF3, ZNF316, ZNF317, ZNF319, ZNF320, ZNF322, ZNF324, ZNF326, ZNF335, ZNF33B, ZNF341, ZNF345, ZNF346, ZNF354A, ZNF354C, ZNF382, ZNF384, ZNF385A, ZNF395, ZNF397, ZNF398, ZNF407,
ZNF408, ZNF410, ZNF414, ZNF416, ZNF419, ZNF420, ZNF425, ZNF426, ZNF430, ZNF436, ZNF436-AS1, ZNF438, ZNF44, ZNF444, ZNF445, ZNF446, ZNF45, ZNF451, ZNF471, ZNF473, ZNF48, ZNF503, ZNF510, ZNF511, ZNF512,
ZNF512B, ZNF513, ZNF516, ZNF518A, ZNF519, ZNF524, ZNF526, ZNF529, ZNF541, ZNF556, ZNF560, ZNF563, ZNF565, ZNF566, ZNF567, ZNF568, ZNF569, ZNF579, ZNF582, ZNF584, ZNF585A, ZNF585B, ZNF593, ZNF595, ZNF606,
ZNF608, ZNF609, ZNF613, ZNF616, ZNF620, ZNF622, ZNF623, ZNF627, ZNF628, ZNF638, ZNF639, ZNF641, ZNF646, ZNF652, ZNF655, ZNF667, ZNF668, ZNF669, ZNF670, ZNF670-ZNF695, ZNF672, ZNF675, ZNF676, ZNF687, ZNF688,
ZNF689, ZNF692, ZNF7, ZNF70, ZNF706, ZNF707, ZNF708, ZNF710, ZNF717, ZNF718, ZNF721, ZNF729, ZNF740, ZNF746, ZNF749, ZNF761, ZNF764, ZNF766, ZNF767P, ZNF768, ZNF771, ZNF775, ZNF778, ZNF780A, ZNF780B,
ZNF783, ZNF784, ZNF786, ZNF787, ZNF789, ZNF79, ZNF790, ZNF792, ZNF799, ZNF8, ZNF800, ZNF81, ZNF821, ZNF829, ZNF830, ZNF839, ZNF846, ZNF850, ZNF865, ZNF878, ZNF91, ZNF92, ZNF93, ZNFX1, ZNHIT2,
ZNHIT3, ZNRD2, ZNRF2, ZNRF2P2, ZNRF3, ZPBP2, ZPR1, ZRANB2, ZRANB3, ZRSR2P1, ZSCAN10, ZSCAN12, ZSCAN16, ZSCAN2, ZSCAN20, ZSCAN22, ZSCAN26, ZSCAN29, ZSCAN30, ZSCAN31, ZSWIM2, ZSWIM3, ZSWIM4, ZSWIM6, ZSWIM7,
ZSWIM9, ZUP1, ZW10, ZWILCH, ZWINT, ZXDC, ZZEF1, ZZZ3

Gene set: GATA1
GATA binding protein 1 (globin transcription factor 1). This gene encodes a protein which belongs to the GATA family of transcription factors. The protein plays an important role in erythroid development by regulating the switch of fetal hemoglobin to adult hemoglobin. Mutations in this gene have been associated with X-linked dyserythropoietic anemia and thrombocytopenia. [provided by RefSeq, Jul 2008] (NCBI Entrez Gene Database, 2623)
Link: http://www.ncbi.nlm.nih.gov/gene/2623
